# 5'-methylthioadenosine deaminase activity

Organism: Pseudomonas aeruginosa PAO1
Source: Gene Ontology annotations
Aspect: molecular function
Evidence codes: IDA direct assay

Catalysis of the reaction: S-methyl-5'-thioadenosine + H2O + H+ = S-methyl-5'-thioinosine + NH4+.

Genes annotated directly (1):
- PA3170 (N-ethylammeline chlorohydrolase): enables, IDA PMID:23968233

Identifier: GO:0090614
Parent terms: is a hydrolase activity, acting on carbon-nitrogen (but not peptide) bonds, in cyclic amidines; is a deaminase activity
